Organism: Homo sapiens
Source: Gene Ontology annotations
Aspect: biological process
Evidence codes: IBA biological aspect of ancestor; IDA direct assay; IEA electronic annotation; IMP mutant phenotype; ISS sequence or structural similarity

Genes annotated directly (7):
- TMEM165 (transmembrane protein 165): involved in, IDA PMID:32047108; IEA
- ATP2C2 (ATPase secretory pathway Ca2+ transporting 2): involved in, IBA
- SLC11A2 (solute carrier family 11 member 2): involved in, IDA PMID:17109629; IDA PMID:17293870; IBA
- SLC11A1 (solute carrier family 11 member 1): involved in, IDA PMID:9730978; ISS; IBA; IEA
- ATP2C1 (ATPase secretory pathway Ca2+ transporting 1): involved in, IDA PMID:12707275; IBA
- SLC41A2 (solute carrier family 41 member 2): involved in, ISS; IEA
- SLC30A10 (solute carrier family 30 member 10): involved in, IMP PMID:22341972; IMP PMID:26728129; IBA

Further genes annotated to more specific terms (5):
ATP13A1, RYR2, SLC39A14, SLC39A8, TRPM2

GO term: manganese ion transport
The directed movement of manganese (Mn) ions into, out of or within a cell, or between cells, by means of some agent such as a transporter or pore.
Identifier: GO:0006828
Parent terms: is a transition metal ion transport
Child terms with annotated genes: manganese ion transmembrane transport (11)
